Organism: Sus scrofa
Source: Gene Ontology annotations
Aspect: biological process
Evidence codes: IBA biological aspect of ancestor; IEA electronic annotation; ISS sequence or structural similarity

Genes annotated directly (2):
- BTBD9 (BTB domain containing 9): involved in, IBA
- TP53 (tumor protein p53): involved in, ISS

Genes annotated directly: involved in, IEA (4):
GPR157, GPR176, NR1D2, USP2

Further genes annotated to more specific terms (8):
ID2, EGR1, NCOA2, MC3R, HCRTR2, KCND2, PLN, CIART

GO term: circadian behavior
The specific behavior of an organism that recurs with a regularity of approximately 24 hours.
Identifier: GO:0048512
Synonyms: circadian rhythm behavior
Parent terms: is a rhythmic behavior; is a circadian rhythm
Child terms with annotated genes: circadian sleep/wake cycle process (2); circadian sleep/wake cycle (2); locomotor rhythm (8)
